Organism: Candida albicans SC5314
Source: Gene Ontology annotations
Aspect: cellular component
Evidence codes: IEA electronic annotation

Genes annotated directly (2):
- MTW1 (MIND complex subunit): part of, IEA
- IPL1 (aurora kinase): part of, IEA

Further genes annotated to more specific terms (2):
CAALFM_C304690CA, CHL4

GO term: inner kinetochore
The region of a kinetochore closest to centromeric DNA which contains many CENP proteins organized in various subcomplexes including CENP-C, CENP-LN, CENP-HIKM, CENP-OPQUR and CENP-TWSX, but excluding the CENP-A containing heterochromatin.
Identifier: GO:0000939
Synonyms: condensed chromosome inner kinetochore; condensed nuclear chromosome inner kinetochore; inner kinetochore of condensed chromosome; inner kinetochore of condensed nuclear chromosome
Parent terms: is a protein-containing complex; part of kinetochore
Child terms with annotated genes: Mis6-Sim4 complex (2)
